# H3K36me3 Breast vHMEC

Organism: Homo sapiens
Source: Enrichr library Epigenomics Roadmap HM ChIP-seq
Set type: genes marked by a histone modification in a cell type, from ChIP-seq
Resource: http://www.roadmapepigenomics.org/

Genes (77):
ABCF3, ANGPT2, ANGPTL3, ARHGAP30, ARHGAP39, ASMT, CCDC125, CHODL, DNAH5, DNASE1, DUSP28, FGD4, FOXO3, GJB5, GNRHR, GPRC5D, HNMT, IQCF1, ITPRIP, KCNRG, KDM6B, KRT32, MAP3K2, MIR103A1, MIR140,
MIR181A2, MIR186, MIR205, MIR23A, MIR24-2, MIR27A, MIR3064, MIR452, MIR671, MMP8, MSMP, OR10AD1, OR10V1, PIK3C2B, PLAC8L1, POLR2C, PPBP, PRB1, PRB2, PRB3, PRB4, PRH1, PRH2, R3HDM2, RAPGEF2,
RPS15A, S100G, SDHD, SF3B4, SIPA1L2, SLC22A14, SNORA62, SNORA64, SNORD32A, SNORD33, SNORD34, STOML2, TAF10, TIMM8B, TRAK1, TSTD1, ZMAT2, ZNF117, ZNF490, ZNF595, ZNF708, ZNF716, ZNF718, ZNF726, ZNF728,
ZNF732, ZNF90
